histone H3K14 acetyltransferase activity
Gallus gallus, Gene Ontology annotations

Catalysis of the reaction: acetyl-CoA + histone H3 L-lysine (position 14) = CoA + histone H3 N6-acetyl-L-lysine (position 14).

Identifier: GO:0036408
Synonyms: histone acetylase activity (H3-K14 specific); histone acetyltransferase activity (H3-K14 specific); histone H3-K14 acetyltransferase activity; histone lysine N-acetyltransferase activity (H3-K14 specific)
Parent terms: is a histone H3 acetyltransferase activity
Aspect: molecular function
Evidence codes: IEA electronic annotation; ISS sequence or structural similarity

Genes annotated directly (1):
- MEAF6 (MYST/Esa1-associated factor 6): contributes to, ISS

Genes annotated directly: enables, IEA (4):
KAT6A, KAT6B, KAT7, LOC121111906

Genes annotated directly: contributes to, IEA (4):
- BRD1 (bromodomain containing 1)
- BRPF3 (bromodomain and PHD finger containing 3)
- JADE1 (jade family PHD finger 1)
- ING4 (inhibitor of growth family member 4)
